# mir-10

Organism: Sus scrofa
Source: miEAA, miRBase Family precursor

microRNAs (8):
ssc-mir-99b, ssc-mir-125b-1, ssc-mir-125b-2, ssc-mir-100, ssc-mir-125a, ssc-mir-10a, ssc-mir-99a, ssc-mir-10b
